GO term: negative regulation of receptor catabolic process
Species: Homo sapiens
Database: Gene Ontology annotations
Description: Any process that stops, prevents or reduces the frequency, rate or extent of receptor catabolic process.
Identifier: GO:2000645
Synonyms: negative regulation of receptor breakdown; negative regulation of receptor catabolism; negative regulation of receptor degradation
Parent terms: is a negative regulation of catabolic process; is a negative regulation of macromolecule metabolic process; is a regulation of receptor catabolic process
Regulates: negatively regulates receptor catabolic process
Child terms with annotated genes: negative regulation of low-density lipoprotein particle receptor catabolic process (3)
Aspect: biological process
Evidence codes: IEA electronic annotation; ISS sequence or structural similarity

Genes annotated directly (1):
- MTMR2 (myotubularin related protein 2): involved in, ISS; IEA

Further genes annotated to more specific terms (3):
PCSK5, ANXA2, FURIN
